# Viral carcinogenesis

Organism: Mus musculus
Source: miEAA, KEGG mature

microRNAs (267):
mmu-miR-150-5p, mmu-miR-5110, mmu-miR-497a-5p, mmu-miR-762, mmu-miR-466n-3p, mmu-miR-466f-3p, mmu-miR-22-3p, mmu-miR-511-3p, mmu-miR-3074-1-3p, mmu-miR-466p-5p, mmu-miR-29a-3p, mmu-miR-27a-5p, mmu-miR-125b-5p, mmu-miR-34a-5p, mmu-miR-1b-5p, mmu-miR-342-3p, mmu-miR-221-3p, mmu-miR-410-3p, mmu-miR-3473d, mmu-miR-3082-5p, mmu-miR-692, mmu-miR-301b-3p, mmu-miR-377-3p, mmu-miR-297c-5p, mmu-miR-669m-3p,
mmu-miR-466m-5p, mmu-miR-208a-5p, mmu-miR-30c-5p, mmu-miR-129-2-3p, mmu-miR-5114, mmu-miR-329-3p, mmu-miR-3473b, mmu-miR-1195, mmu-miR-335-5p, mmu-miR-5113, mmu-miR-705, mmu-miR-466k, mmu-miR-709, mmu-miR-146b-5p, mmu-miR-466g, mmu-miR-297b-3p, mmu-miR-340-5p, mmu-miR-3097-3p, mmu-miR-1224-5p, mmu-miR-29b-3p, mmu-miR-7a-5p, mmu-miR-302d-3p, mmu-miR-493-3p, mmu-miR-3065-5p, mmu-miR-1898,
mmu-miR-208a-3p, mmu-miR-466i-3p, mmu-miR-1941-3p, mmu-miR-3068-5p, mmu-miR-223-3p, mmu-miR-10a-5p, mmu-miR-181b-5p, mmu-miR-466a-3p, mmu-miR-201-5p, mmu-miR-466o-3p, mmu-miR-362-5p, mmu-miR-466p-3p, mmu-miR-194-5p, mmu-miR-31-5p, mmu-miR-3077-3p, mmu-miR-17-5p, mmu-miR-30e-5p, mmu-miR-344e-3p, mmu-miR-706, mmu-miR-107-3p, mmu-miR-10b-5p, mmu-miR-881-3p, mmu-miR-1199-5p, mmu-miR-344d-3p, mmu-miR-743a-3p,
mmu-miR-363-5p, mmu-miR-743b-3p, mmu-miR-1198-5p, mmu-miR-466j, mmu-miR-467g, mmu-miR-669f-3p, mmu-miR-23a-3p, mmu-miR-5101, mmu-miR-451a, mmu-miR-669o-3p, mmu-miR-669b-5p, mmu-miR-134-5p, mmu-miR-466c-3p, mmu-miR-34c-5p, mmu-miR-1896, mmu-miR-206-3p, mmu-miR-328-3p, mmu-miR-669m-5p, mmu-miR-142a-3p, mmu-miR-449c-5p, mmu-miR-222-3p, mmu-miR-5124a, mmu-miR-667-3p, mmu-miR-495-3p, mmu-miR-344f-3p,
mmu-miR-291a-3p, mmu-miR-181a-5p, mmu-miR-291a-5p, mmu-miR-509-5p, mmu-miR-499-5p, mmu-miR-540-3p, mmu-miR-133a-5p, mmu-miR-665-3p, mmu-miR-378a-3p, mmu-miR-1912-3p, mmu-miR-190a-5p, mmu-miR-5135, mmu-miR-717, mmu-miR-3108-5p, mmu-miR-1950, mmu-miR-2861, mmu-miR-93-5p, mmu-miR-181d-5p, mmu-miR-878-5p, mmu-miR-24-3p, mmu-miR-344f-5p, mmu-miR-330-5p, mmu-miR-376b-3p, mmu-miR-5128, mmu-miR-466a-5p,
mmu-miR-205-5p, mmu-miR-224-5p, mmu-miR-291b-3p, mmu-miR-129-5p, mmu-miR-30a-5p, mmu-miR-5127, mmu-miR-302a-3p, mmu-miR-541-5p, mmu-miR-124-3p, mmu-miR-381-3p, mmu-miR-3058-5p, mmu-miR-3095-5p, mmu-miR-208b-3p, mmu-miR-200b-3p, mmu-miR-1187, mmu-miR-20a-5p, mmu-miR-3473c, mmu-miR-200c-3p, mmu-miR-1a-3p, mmu-miR-295-3p, mmu-miR-425-5p, mmu-miR-27a-3p, mmu-miR-335-3p, mmu-miR-155-5p, mmu-miR-1264-3p,
mmu-miR-195a-5p, mmu-miR-188-3p, mmu-miR-712-5p, mmu-miR-673-3p, mmu-miR-615-5p, mmu-miR-297b-5p, mmu-miR-34b-5p, mmu-miR-1897-5p, mmu-miR-669a-3p, mmu-miR-466i-5p, mmu-miR-409-3p, mmu-miR-324-3p, mmu-miR-126a-5p, mmu-miR-15b-5p, mmu-miR-1194, mmu-miR-126a-3p, mmu-miR-148b-3p, mmu-miR-466h-5p, mmu-miR-331-3p, mmu-miR-758-3p, mmu-miR-3087-3p, mmu-miR-26a-5p, mmu-miR-129-1-3p, mmu-miR-674-5p, mmu-let-7b-5p,
mmu-miR-883b-5p, mmu-miR-362-3p, mmu-miR-302b-3p, mmu-miR-125a-3p, mmu-miR-106a-5p, mmu-miR-466e-5p, mmu-miR-7b-5p, mmu-miR-125b-1-3p, mmu-miR-384-3p, mmu-miR-5119, mmu-miR-135a-2-3p, mmu-miR-3475-3p, mmu-miR-449a-5p, mmu-miR-149-5p, mmu-miR-380-3p, mmu-miR-10a-3p, mmu-miR-1969, mmu-miR-148a-3p, mmu-miR-3057-3p, mmu-miR-666-3p, mmu-miR-669a-3-3p, mmu-miR-181c-5p, mmu-miR-466n-5p, mmu-miR-455-3p, mmu-miR-9-5p,
mmu-miR-106b-5p, mmu-miR-140-5p, mmu-miR-504-5p, mmu-miR-322-5p, mmu-miR-130a-3p, mmu-miR-297a-5p, mmu-miR-145a-5p, mmu-miR-136-5p, mmu-miR-694, mmu-miR-1897-3p, mmu-miR-466d-3p, mmu-miR-291b-5p, mmu-miR-5125, mmu-miR-1192, mmu-miR-138-5p, mmu-miR-486a-5p, mmu-miR-152-3p, mmu-miR-3110-5p, mmu-miR-3471, mmu-miR-139-5p, mmu-miR-434-3p, mmu-miR-3971, mmu-miR-1190, mmu-miR-1907, mmu-miR-590-3p,
mmu-miR-466b-3p, mmu-miR-467a-5p, mmu-miR-466l-5p, mmu-miR-125a-5p, mmu-miR-466e-3p, mmu-miR-3085-3p, mmu-miR-3106-5p, mmu-miR-132-3p, mmu-miR-449b, mmu-miR-143-3p, mmu-miR-122-5p, mmu-miR-503-5p, mmu-miR-5133, mmu-miR-16-5p, mmu-miR-125b-2-3p, mmu-miR-1934-5p, mmu-miR-486b-5p, mmu-miR-3089-5p, mmu-miR-294-3p, mmu-miR-1960, mmu-miR-466m-3p, mmu-miR-133a-3p, mmu-miR-3064-5p, mmu-miR-5129-5p, mmu-miR-1843a-5p,
mmu-miR-466d-5p, mmu-miR-466l-3p, mmu-miR-15a-5p, mmu-miR-203-3p, mmu-miR-539-3p, mmu-miR-19b-3p, mmu-miR-103-3p, mmu-miR-669g, mmu-miR-105, mmu-miR-467f, mmu-miR-491-5p, mmu-miR-546, mmu-miR-1968-5p, mmu-miR-29c-3p, mmu-miR-873a-5p, mmu-miR-466q, mmu-miR-463-3p
